Transcription factor: ADNP (activity dependent neuroprotector homeobox)
Species: Homo sapiens
Database: ChEA3 tissue library, circulatory
Content: genes co-expressed with the factor in samples of this tissue

Co-expressed genes (300):
ZBTB8A, LIN52, CTD-2521M24.4, C2orf68, FKBP1C, DNMT3A, SLC4A1, ETV6, RAPGEF4, MIXL1, FZD5, CTC-479C5.12, MARCHF6, BTN3A2, FAM124A, CFAP251, ZNF280B, MARCKSL1P2, MLLT3, NOG, KLLN, PLD5, GBP1P1, RP11-358L22.2, DLX6,
ADD2, ANKS1B, YY1, CNDP1, PCDHA5, PAN3, GCM1, IBA57, THRB, VDAC1P8, CEACAM22P, CNOT9, SLC7A9, TTC22, RPS3AP46, ITPRIPL1, GPR35, SCYL3, FAM76A, CELF5, RP11-24B13.2, CADM1, PLAG1, SLC25A48, FKBP9P1,
PDGFA, B3GNT7, RP11-484L7.1, KB-1980E6.2, RP13-93L13.2, FOXD2, RPS6KA6, RIC8B, MACC1, PCDHB1, ASB8, CNR2, RPS13P2, TDRD12, RP11-154D6.2, AC008686.1, RP11-354K4.1, SIX3, PER2, SLC60A2P1, SLC35F1, MTHFD2P1, KCNG4, HNF4A, GPR37L1,
ARHGEF26, ZNF688, ZNF99, STK31, SLITRK2, RHOXF2B, DDX52, MEFV, CAPN12, ZNF268, CICP27, CRB1, RP11-113I24.1, PDZD7, TTLL2, APOOL, MIX23, ZNF662, SPATA17, RP11-15G8.1, AICDA, PPM1N, GJD2, DCP1A, RPL23AP87,
IQCN, CCDC158, GATAD2B, CTD-2369P2.10, AC002429.5, METTL2A, HMGN1P14, PPIL6, RP5-928E24.4, ZC3HAV1, DCD, CRIPT, SLC25A45, TMEM68, LLNLF-187D8.1, CDKL1, SENP7, KLRK1, RP11-492D6.3, PHACTR3, CHST5, EEF1A1P31, LCMT2, AC006509.7, ZNF462,
CCNB3P1, HOMER2, OR51E2, LYPD4, ARID3A, PGBD5, CIROZ, AC073055.2, NR6A1, MOBP, AC013474.4, ARF6, HTATSF1P1, IL5RA, HMGN2P17, PHACTR1, BCL11A, IL1RAPL1, SLITRK1, EIF3EP2, GRIN2A, ABC13-47656900H15.1, RP11-480I12.9, BICDL2, CNNM2,
POTEI, PAQR7, MYO3B, KLK11, ZBTB8B, DNAJB5P1, AMER3, FFAR2, RP11-111F16.2, UNGP1, RP1-296G17.3, LRRC4C, TRIM72, KCNJ14, RP11-503N18.5, ZNF385C, ZNF114, GGT6, BCL2L14, SKIDA1, ELAVL3, SOCS2, AC004386.4, CRIPTO3, SYT12,
SLITRK5, Z97634.3, ANKRD36BP1, NEK8, PATJ, CSF2RA, LYPD5, ARX, POU2F3, MYO15A, TBX6, BACH2, SLC17A8, IGKV2D-38, IGLJ4, IGLV3-29, RP11-1072N2.4, RP11-1315F8.2, RP11-132E11.3, RP11-168P6.2, RP11-322N21.2, RP11-336A10.7, RP11-353J17.3, RP11-380I20.2, RP11-657G5.2,
RP11-813B8.2, SLC25A18P1, SQSTM1P1, ELOCP14, ELOCP7, RNF2, ACVR2B, DCLRE1C, CTSW, KCNJ2, PRRG3, CEP41, WDR36, SLC3A1, TTC39C, ABC7-42418200C9.1, ZNF286B, METTL16, ST8SIA1, ZNF333, RP11-617J18.1, PIGM, UBTFL9, DDX25, AC000367.1,
BAP1, PPP3CA, NMD3, RIPPLY3, KCNJ16, TBR1, ALG14, RP11-629F19.1, RP1-190J20.2, TLR10, AC091493.1, ZNF284, GPR157, SALL4, NKX3-1, RAP2C, RP11-791G16.2, OR9Q1, SULT1A1, MARVELD3, UBTFL11, PAX6, RP11-185O21.1, KAT7, RAD52,
CPEB1, LRTM1, TPM4P1, CNOT7, LILRA5, SLC36A2, MS4A10, SYT14, ADAM29, G6PC2, AARS1P1, ABC12-47043100G14.2, ABHD17AP7, AC003958.6, AC004062.2, AC004866.1, AC005040.3, AC005042.1, AC005176.1, AC005176.3, AC005178.1, AC005626.3, AC005741.2, AC005777.3, AC005794.1,
AC006070.12, AC006133.7, AC006328.1, AC006328.9, AC006335.10, AC006390.4, AC006499.9, AC007115.3, AC007322.1, AC007322.3, AC007322.5, AC007742.3, AC007967.2, AC007967.4, AC008622.1, AC008641.1, AC008984.7, AC009161.1, LINC03052, AC009237.6, AC009477.7, AC009480.4, AC009491.1, AC009892.2, AC009947.5
